Organism: Homo sapiens
Source: DoRothEA, low-confidence levels D and E
Confidence scale: A (highest, curated) to E (lowest, predicted from motifs or co-expression)

Confidence E, positive mode of regulation (542):
ABHD16B, ACAD10, ACSM1, ACTB, ADAM2, ADAM30, ADCY7, ADGRL2, AKAP9, AKR1B1, AKT3, ALDH1A3, ALDH3B2, ALLC, ALOX12, ALPI, AMMECR1, AMOT, AMY1B, ANAPC15, ANAPC5, ANKHD1, ANKHD1-EIF4EBP3, ANXA10, APCDD1L,
APOF, AR, ARAF, ARFGEF3, ARHGAP22, ARHGAP32, ARHGEF18, ARID2, ARID4B, ARL4A, ATL3, ATM, ATOH1, ATP6V0A4, ATP9B, AVPR1A, BANF2, BARHL2, BCAS3, BCL11A, BET1, BLK, BLOC1S5, BLTP1, BPIFA1,
BRINP2, BTBD3, C11orf58, C1orf87, C1QTNF3, C22orf23, C3orf22, C8A, C8B, CA10, CA14, CABLES1, CABS1, CACHD1, CAV1, CAV2, CBY2, CCER1, CCND1, CCR5, CDC42SE1, CDH20, CDHR1, CDK14, CDKL2,
CEMP1, CEP350, CEP95, CFAP65, CFHR5, CHRD, CHRM5, CHRNA2, CLDN2, CLEC2A, CNGB3, CNMD, CNPY1, COL10A1, COL28A1, COLQ, COMMD1, CPN1, CPN2, CPNE1, CPQ, CRX, CSN2, CSN3, CST9L,
CWH43, CYB5A, CYB5B, CYLC1, CYP11B2, CYP2C18, CYP4X1, DAO, DDB1, DDI1, DDX3Y, DEFA5, DEFB119, DEFB123, DEFB132, DEPDC1B, DEXI, DIO2, DLG2, DMRT1, DMRTC2, DNMT3B, DNTTIP2, DPH1, DPP10,
DUSP6, EDARADD, EDRF1, ELAVL4, ENOX1, ENY2, ERMAP, ESRRG, EYA2, FAABTP, FAM120A, FAM174C, FAM186B, FAM53C, FAS, FBLIM1, FER, FEZF2, FLT3, FOSB, FOSL2, FOXRED2, FRMD3, FRMPD3, FSCB,
FTO, GABRA1, GABRA4, GABRA6, GABRG1, GAL3ST1, GALNT11, GAPDHS, GARIN5B, GARIN6, GDA, GIP, GJD4, GK2, GKN1, GLIS3, GLS2, GM2A, GNG13, GNG8, GNGT1, GOLGA5, GORASP2, GPBP1, GRAMD2B,
GRAP2, GRIP1, GRK6, GRM4, GSC, GSTK1, GUCA2B, GZMK, H1-2, H3C13, HAND2, HAO1, HAPLN1, HCRTR1, HDAC8, HDAC9, HDDC3, HECTD4, HEPACAM, HEPH, HEY2, HLCS, HMOX2, HMSD, HOGA1,
HOOK1, HOXC13, HOXD4, HSPA9, HTR3B, HTR5A, HTRA4, IDS, INPP4B, INSM1, IRF4, ISX, IVD, KASH5, KCNJ13, KCNMB2, KCNT2, KCTD15, KCTD6, KDM6A, KIF2B, KIF5B, KL, KRT25, KRT74,
KRT75, KRT8, KRT80, KRT83, KRTAP1-1, KRTAP4-12, KRTAP4-7, KRTAP4-9, KRTAP8-1, KRTAP9-3, KRTAP9-4, L3MBTL4, LANCL2, LCA5L, LCE1D, LCE1E, LCE2D, LCE6A, LHX1, LHX3, LIMK2, LINC03040, LMO2, LNPK, LRRC10,
LRRC10B, LRRC23, LRRC26, LRRC31, LRTM2, MAGEE1, MAP7, MAPK10, MAPK8, MBL2, MCTS1, MED12L, MED23, MEI1, MEOX1, MEST, MGA, MGLL, MID2, MIDEAS, MIGA2, MLKL, MLLT6, MOBP, MORC4,
MPLKIP, MR1, MROH2A, MRPL27, MRPL51, MRPS15, MRRF, MS4A15, MSANTD4, MT4, MTDH, MTMR1, MUC15, MUTYH, MYCBP, MYH3, MYO3B, MYOD1, NAPG, NCAPD2, NEB, NEDD4L, NEUROD6, NFXL1, NHSL1,
NID2, NKAIN1, NKAIN4, NMRK1, NPAS2, NTS, NUDCD1, NUP214, NUSAP1, ODAD2, ODAM, OR13A1, OR1D2, OR2H1, OR4C6, OR5B12, OR6M1, OR7A17, OSBPL11, OSCP1, OSTF1, OTX2, P2RX6, PARP11, PBRM1,
PC, PCBP2, PCDH15, PCDH7, PCYT1B, PDCL, PDE4C, PDGFRA, PDHA2, PDS5A, PFDN6, PHF20L1, PI4K2A, PIAS4, PIK3C2A, PILRB, PKHD1, PKM, PLEKHA5, PLEKHG5, PLN, PLXNB1, PPP1R12A, PPP1R2C, PPP3R2,
PPP4R1, PPP6R3, PRDM12, PRELID3A, PROS1, PRP4K, PRR13, PRR35, PRSS3, PRSS56, PSAPL1, PSAT1, PSME3, PTGR3, PTH, PTPN12, PTPRA, PTPRR, QTRT2, RAB3GAP1, RAB4B, RAB6B, RANBP3L, RAP2B, RBM26,
RC3H2, RCAN2, REG4, REX1BD, RGCC, RGMB, RHO, RIF1, RIMS1, RIPPLY2, RMDN2, RNF216, RPL10L, RPL23, RRM1, RSAD2, RSPH3, RSRP1, RUFY2, RUFY3, RWDD2B, SAA2-SAA4, SALL3, SATL1, SBNO1,
SCG2, SCIMP, SCN2A, SCN4B, SDR9C7, SEC14L1, SEC16B, SEC23IP, SEL1L, SEMG1, SEMG2, SERPINA11, SERPINA7, SERPINB11, SERTAD3, SH3TC2, SHROOM3, SIX6, SLC12A8, SLC17A1, SLC17A6, SLC22A6, SLC30A4, SLC30A5, SLC34A1,
SLC35F4, SLC44A3, SLC7A9, SLCO1B1, SLCO4A1, SLCO6A1, SMAD6, SMR3B, SMTNL2, SORBS1, SORT1, SOX3, SPATA31D1, SPATC1, SPEM1, SPINK1, SPMAP2, SPMIP9, SPPL2C, SPRR2A, SPZ1, SRP54, ST3GAL5, ST6GAL2, ST7,
STAMBP, STK10, STK32C, STON2, SUGCT, SURF1, SYK, SYNE1, SYNJ2BP, SYNJ2BP-COX16, SYT16, TAAR2, TANC1, TARS2, TAS2R3, TAX1BP3, TBC1D10A, TBC1D31, TBC1D5, TCF4, TEX101, TEX44, TGM1, TGM7, THSD7A,
TIAM2, TIGD2, TLCD4, TLE4, TM4SF5, TMCO5A, TMEM219, TMEM256, TMEM270, TMEM273, TMEM39B, TMEM45B, TMEM69, TMEM72, TMEM91, TMIGD1, TNIP3, TNRC6C, TOE1, TOMM34, TOMM70, TPBG, TRAF3IP2, TRAF5, TRIM77,
TRPM1, TTLL12, TUBA4A, TXNRD1, TYRO3, UBAP2, UGT2B10, UNC13B, UNC93A, UNCX, USP4, USP7, USP9Y, UTY, VENTX, VLDLR, VPS39, VPS45, VPS54, VWA3A, VWC2, WDR27, WDR46, WNT7A, ZACN,
ZAR1L, ZC3H12C, ZFHX2, ZG16, ZIC3, ZNF142, ZNF177, ZNF343, ZNF382, ZNF556, ZNF559, ZNF608, ZNF705A, ZNF705EP, ZNF705G, ZP2, ZSCAN26

Transcription factor: BARHL1 (BarH like homeobox 1)
